# hsa-miR-3146

Organism: Homo sapiens
Source: Harmonizome dataset TargetScan Predicted Conserved microRNA Targets
Set type: microRNA
Association: target gene-microRNA associations predicted using conserved miRNA seed sequences
Measurement: association by computational motif search

Genes (138):
- NUDT10 (nudix hydrolase 10)
- DCTN6 (dynactin subunit 6)
- ADAMTS4 (ADAM metallopeptidase with thrombospondin type 1 motif 4)
- ZNF567 (zinc finger protein 567)
- DLGAP1 (DLG associated protein 1)
- EIF4A2 (eukaryotic translation initiation factor 4A2)
- ANKH (ANKH inorganic pyrophosphate transport regulator)
- BOLL (boule RNA binding protein)
- KLHL20 (kelch like family member 20)
- ZNF583 (zinc finger protein 583)
- PPP1R15B (protein phosphatase 1 regulatory subunit 15B)
- FAM53B (family with sequence similarity 53 member B)
- TCF12 (transcription factor 12)
- HNRNPF (heterogeneous nuclear ribonucleoprotein F)
- CCNJL (cyclin J like)
- KIAA1549 (KIAA1549)
- LBH (LBH regulator of Wnt signaling pathway)
- NAP1L1 (nucleosome assembly protein 1 like 1)
- TSC22D2 (TSC22 domain family member 2)
- TMEM196 (transmembrane protein 196)
- PM20D2 (peptidase M20 domain containing 2)
- CACNA1D (calcium voltage-gated channel subunit alpha1 D)
- DCC (DCC netrin 1 receptor)
- LHFPL2 (LHFPL tetraspan subfamily member 2)
- SMAD2 (SMAD family member 2)
- MEIOC (meiosis specific with coiled-coil domain)
- WASL (WASP like actin nucleation promoting factor)
- PPP2R2A (protein phosphatase 2 regulatory subunit Balpha)
- PLPPR1 (phospholipid phosphatase related 1)
- FBXO3 (F-box protein 3)
- ANXA5 (annexin A5)
- KBTBD2 (kelch repeat and BTB domain containing 2)
- ADAMTS19 (ADAM metallopeptidase with thrombospondin type 1 motif 19)
- ST8SIA2 (ST8 alpha-N-acetyl-neuraminide alpha-2,8-sialyltransferase 2)
- TMEM121B (transmembrane protein 121B)
- XRN1 (5'-3' exoribonuclease 1)
- PARP9 (poly(ADP-ribose) polymerase family member 9)
- KLHL15 (kelch like family member 15)
- DPYSL5 (dihydropyrimidinase like 5)
- TRABD2B (TraB domain containing 2B)
- TSPAN7 (tetraspanin 7)
- SIN3A (SIN3 transcription regulator family member A)
- ZFHX4 (zinc finger homeobox 4)
- SIM1 (SIM bHLH transcription factor 1)
- PTPN1 (protein tyrosine phosphatase non-receptor type 1)
- MIER1 (MIER1 transcriptional regulator)
- AASDHPPT (aminoadipate-semialdehyde dehydrogenase-phosphopantetheinyl transferase)
- NTF3 (neurotrophin 3)
- CALD1 (caldesmon 1)
- FPGT (fucose-1-phosphate guanylyltransferase)
- SYNCRIP (synaptotagmin binding cytoplasmic RNA interacting protein)
- CD44 (CD44 molecule (IN blood group))
- SF3A3 (splicing factor 3a subunit 3)
- GGCX (gamma-glutamyl carboxylase)
- ESM1 (endothelial cell specific molecule 1)
- CARNS1 (carnosine synthase 1)
- PID1 (phosphotyrosine interaction domain containing 1)
- ARK2N (arkadia (RNF111) N-terminal like PKA signaling regulator 2N)
- MIDEAS (mitotic deacetylase associated SANT domain protein)
- PHF20 (PHD finger protein 20)
- NRP2 (neuropilin 2)
- REV1 (REV1 DNA directed polymerase)
- FOXN2 (forkhead box N2)
- TBC1D4 (TBC1 domain family member 4)
- SUZ12 (SUZ12 polycomb repressive complex 2 subunit)
- MYLIP (myosin regulatory light chain interacting protein)
- UBASH3B (ubiquitin associated and SH3 domain containing B)
- MIA3 (MIA SH3 domain ER export factor 3)
- S1PR1 (sphingosine-1-phosphate receptor 1)
- CELF2 (CUGBP Elav-like family member 2)
- SLC6A4 (solute carrier family 6 member 4)
- ADGRL3 (adhesion G protein-coupled receptor L3)
- KDR (kinase insert domain receptor)
- MAML1 (mastermind like transcriptional coactivator 1)
- ZEB1 (zinc finger E-box binding homeobox 1)
- PGGT1B (protein geranylgeranyltransferase type I subunit beta)
- ACTR2 (actin related protein 2)
- MARCHF8 (membrane associated ring-CH-type finger 8)
- KCNIP4 (potassium voltage-gated channel interacting protein 4)
- TMX3 (thioredoxin related transmembrane protein 3)
- CDH4 (cadherin 4)
- ABTB3 (ankyrin repeat and BTB domain containing 3)
- RPAP3 (RNA polymerase II associated protein 3)
- GLIS2 (GLIS family zinc finger 2)
- GPR85 (G protein-coupled receptor 85)
- SPEF2 (sperm flagellar and cilia associated 2)
- UGDH (UDP-glucose 6-dehydrogenase)
- GJC1 (gap junction protein gamma 1)
- TRERF1 (transcriptional regulating factor 1)
- TLE3 (TLE family member 3, transcriptional corepressor)
- PCDH9 (protocadherin 9)
- ARHGAP11A (Rho GTPase activating protein 11A)
- NF2 (NF2, moesin-ezrin-radixin like (MERLIN) tumor suppressor)
- SOX4 (SRY-box transcription factor 4)
- UBE2H (ubiquitin conjugating enzyme E2 H)
- S100PBP (S100P binding protein)
- NCBP1 (nuclear cap binding protein subunit 1)
- TOR1AIP2 (torsin 1A interacting protein 2)
- ARMC8 (armadillo repeat containing 8)
- IGF1 (insulin like growth factor 1)
- ORC4 (origin recognition complex subunit 4)
- PNRC2 (proline rich nuclear receptor coactivator 2)
- SRSF3 (serine and arginine rich splicing factor 3)
- SPRY3 (sprouty RTK signaling antagonist 3)
- BPNT2 (3'(2'), 5'-bisphosphate nucleotidase 2)
- ZBTB40 (zinc finger and BTB domain containing 40)
- DLGAP4 (DLG associated protein 4)
- SPRED2 (sprouty related EVH1 domain containing 2)
- CNBP (CCHC-type zinc finger nucleic acid binding protein)
- COL4A4 (collagen type IV alpha 4 chain)
- SCN5A (sodium voltage-gated channel alpha subunit 5)
- PJA2 (praja ring finger ubiquitin ligase 2)
- NEMP1 (nuclear envelope integral membrane protein 1)
- HELZ (helicase with zinc finger)
- CCDC88A (coiled-coil and HOOK domain protein 88A)
- GPC2 (glypican 2)
- CNGB3 (cyclic nucleotide gated channel subunit beta 3)
- EBF1 (EBF transcription factor 1)
- ERBB4 (erb-b2 receptor tyrosine kinase 4)
- TEAD1 (TEA domain transcription factor 1)
- BCL11A (BCL11 transcription factor A)
- CORO7 (coronin 7)
- YOD1 (YOD1 deubiquitinase)
- BCAT1 (branched chain amino acid transaminase 1)
- VAPA (VAMP associated protein A)
- ABHD2 (abhydrolase domain containing 2, acylglycerol lipase)
- CPEB4 (cytoplasmic polyadenylation element binding protein 4)
- DCP1A (decapping mRNA 1A)
- HNRNPA3 (heterogeneous nuclear ribonucleoprotein A3)
- THRB (thyroid hormone receptor beta)
- NUFIP2 (nuclear FMR1 interacting protein 2)
- STRN (striatin)
- TMEM178B (transmembrane protein 178B)
- RUNX1T1 (RUNX1 partner transcriptional co-repressor 1)
- NDST1 (N-deacetylase and N-sulfotransferase 1)
- FOXO3 (forkhead box O3)
- ERG (ETS transcription factor ERG)
- PTGR3 (prostaglandin reductase 3)

Link: http://www.targetscan.org/cgi-bin/targetscan/vert_70/targetscan.cgi?mirg=hsa-miR-3146
